B cell, Bladder, Muscle-invasive bladder cancer
Homo sapiens, CellMarker 2.0

Cell Ontology: CL:0000236
Papers: Molecular, Immunological, and Clinical Features Associated With Lymphoid Neogenesis in Muscle Invasive Bladder Cancer. Frontiers in immunology 2022 (PMID 35145509)
Tissue: Bladder
Condition: Muscle-invasive bladder cancer

Marker genes (3):
- MS4A1 (membrane spanning 4-domains A1): reported as CD20; experiment (PMID 35145509)
- CD19 (CD19 molecule): experiment (PMID 35145509)
- CD79A (CD79a molecule): experiment (PMID 35145509)
